# TROP2 regulatory signaling

Organism: Homo sapiens
Source: Harmonizome dataset WikiPathways Pathways 2024
Set type: pathway
Association: protein-pathway associations from curated pathways
Measurement: association by literature curation

Genes (45):
- PRKCD (protein kinase C delta)
- PIK3R1 (phosphoinositide-3-kinase regulatory subunit 1)
- STAT1 (signal transducer and activator of transcription 1)
- PECAM1 (platelet and endothelial cell adhesion molecule 1)
- CCNE1 (cyclin E1)
- JAK2 (Janus kinase 2)
- EGFR (epidermal growth factor receptor)
- PTEN (phosphatase and tensin homolog)
- BAX (BCL2 associated X, apoptosis regulator)
- IGF2 (insulin like growth factor 2)
- SRC (SRC proto-oncogene, non-receptor tyrosine kinase)
- VIM (vimentin)
- CDK4 (cyclin dependent kinase 4)
- RAC1 (Rac family small GTPase 1)
- TACSTD2 (tumor associated calcium signal transducer 2)
- NOTCH1 (notch receptor 1)
- PAK4 (p21 (RAC1) activated kinase 4)
- CLDN7 (claudin 7)
- PSEN2 (presenilin 2)
- IGF1R (insulin like growth factor 1 receptor)
- ACVRL1 (activin A receptor like type 1)
- RB1 (RB transcriptional corepressor 1)
- PTK2 (protein tyrosine kinase 2)
- IGF1 (insulin like growth factor 1)
- NFKB1 (nuclear factor kappa B subunit 1)
- CDKN1B (cyclin dependent kinase inhibitor 1B)
- RACK1 (receptor for activated C kinase 1)
- CDK2 (cyclin dependent kinase 2)
- PRKCA (protein kinase C alpha)
- CCND1 (cyclin D1)
- ABCC1 (ATP binding cassette subfamily C member 1 (ABCC1 blood group))
- FN1 (fibronectin 1)
- CDH1 (cadherin 1)
- CHEK1 (checkpoint kinase 1)
- CTNNB1 (catenin beta 1)
- MMP13 (matrix metallopeptidase 13)
- MDK (midkine)
- BCL2 (BCL2 apoptosis regulator)
- TLN1 (talin 1)
- CDKN2A (cyclin dependent kinase inhibitor 2A)
- IGF2R (insulin like growth factor 2 receptor)
- ITGA5 (integrin subunit alpha 5)
- CLDN1 (claudin 1)
- ITGB1 (integrin subunit beta 1)
- JUN (Jun proto-oncogene, AP-1 transcription factor subunit)

Link: https://www.wikipathways.org/pathways/WP5300.html
